epidermolytic hyperkeratosis
Homo sapiens, Rat Genome Database disease ontology annotations

An ichthyosis that is characterized by generalized erythema, skin blisters and skin fragility, manifested at birth.

Identifier: DOID:4603
Synonyms: BCIE; BIE; bullous congenital ichthyosiform erythroderma; bullous erythroderma ichthyosiforme; bullous erythroderma ichthyosiformis congenita of Brocq; bullous ichthyosiform erythroderma
Parent terms: is a ichthyosis; is a Genetic Skin Diseases
Child terms with annotated genes: epidermolytic hyperkeratosis 1 (1); epidermolytic hyperkeratosis 2 (1); Annular Epidermolytic Ichthyosis (2)
Evidence codes: EXP inferred from experiment; IAGP association of genotype and phenotype; ISS sequence or structural similarity

Genes annotated directly (9):
- COL7A1 (collagen type VII alpha 1 chain): IAGP from ClinVar PMID:28492532
- ERCC2 (ERCC excision repair 2, TFIIH core complex helicase subunit): EXP from CTD PMID:17050553
- GJB3 (gap junction protein beta 3): EXP from CTD PMID:16297190
- GJB4 (gap junction protein beta 4): EXP from CTD PMID:16297190
- JUP (junction plakoglobin): ISS from MouseDO
- KRT1 (keratin 1): EXP from CTD; IAGP from ClinVar; IAGP from ClinVar PMID:16361731; 3 more | susceptibility, IAGP PMID:11286616
- KRT10 (keratin 10): ISS from MouseDO | susceptibility, IAGP PMID:7512983
- KRT5 (keratin 5): IAGP from ClinVar PMID:16882168
- LAMB3 (laminin subunit beta 3): IAGP from ClinVar PMID:10577906
